Kinase: NDR1
Species: Homo sapiens
Database: KEA3, The Kinase Library library
Content: substrates predicted from peptide-array kinase motifs

Predicted substrates (764):
ABLIM3, ABTB3, ACIN1, ADAM22, ADCY5, ADCYAP1R1, AEBP2, AFAP1L1, AFF2, AGAP3, AHNAK, AKAP11, AKAP12, AKAP17A, AKAP5, AKAP9, AKNA, ALKBH5, ALOX5, ALPK3, ALYREF, AMOTL1, AMPH, ANKRD26, ANKRD33B,
ANKRD34B, ANKS1A, ANO6, AP2A2, APC, APTX, AREL1, ARFGEF3, ARHGAP11A, ARHGAP15, ARHGAP17, ARHGAP20, ARHGAP21, ARHGAP22, ARHGAP25, ARHGAP39, ARHGAP4, ARHGEF11, ARHGEF12, ARHGEF18, ASAP3, ASH1L, ASPHD1, ASPM, ATAD2,
ATF7IP, ATG16L2, ATL1, ATL2, ATOSB, ATP10D, ATP1A1, ATR, ATRX, ATXN1, ATXN7L2, BAG6, BAHD1, BAIAP2L2, BAZ1A, BCOR, BCR, BEGAIN, BIVM, BMAL1, BMI1, BMP2K, BMPER, BOD1L1, BRCA1,
BRD1, BSN, BTK, BUD13, CAAP1, CALD1, CAMK2A, CAMSAP1, CAMSAP2, CAPN1, CAPN2, CARD11, CASKIN2, CASP9, CASR, CBFA2T2, CCDC120, CCDC80, CCDC86, CCM2, CCNYL1, CCR7, CD74, CDC25A, CDC25B,
CDC42BPA, CDC42EP4, CDCA2, CDCA8, CDK11B, CDK13, CDK14, CDK9, CDKL5, CDKN1A, CDR2L, CEP128, CEP170B, CERT1, CGNL1, CHD1, CHD4, CHD8, CHERP, CHGB, CHKB, CHRM1, CIC, CLASP1, CLEC16A,
CLK1, CLK2, CLK3, CLK4, CNOT12, CNOT3, COIL, COMMD3-BMI1, CRACD, CRACR2B, CREBZF, CRYBG1, CRYBG3, CSNK1G1, CTDP1, CTDSPL2, CTNNB1, CTR9, CUL7, CUX1, CWC22, DAAM2, DCLRE1A, DCUN1D4, DCUN1D5,
DDA1, DDX3X, DDX54, DEF6, DENND4A, DEPDC5, DGAT1, DGKZ, DHX38, DISP2, DLC1, DLG5, DMAP1, DMWD, DMXL1, DMXL2, DNAJB14, DNPEP, DOCK1, DOCK10, DONSON, DOT1L, DPP8, DR1, DRD4,
DSN1, DSP, DUOX1, DUSP11, DUSP7, DUSP9, DYRK1A, EBAG9, EDC3, EEIG2, EEPD1, EFNB2, EHBP1L1, EI24, EIF4B, EMSY, EOMES, EP300, EP400, EPB41L4A, EPC1, ERC1, ERMP1, ERRFI1, ESR1,
ESR2, EXOC3L2, EYA1, F2RL1, FAM117A, FAM117B, FAM131B, FAM13A, FAM50A, FAM53B, FBXO41, FEN1, FHIP1B, FHOD1, FHOD3, FKBP15, FLII, FLNA, FNIP1, FOSL2, FOXO1, FOXO3, FOXO4, FOXP3, FRMD4A,
FRMD4B, FRS2, FRYL, FTSJ3, FUS, GABRB3, GARRE1, GAS2L1, GAS7, GATA1, GATA3, GFPT1, GGCT, GIT2, GOLGA3, GPATCH2, GPATCH8, GPBP1, GPBP1L1, GPR15, GPRIN1, GRIK1, GRIN1, GRK7, GSDMD,
GTF2F1, GTF3C1, GTF3C2, H2BC3, HBP1, HDGFL2, HELLS, HERC2, HEXD, HEXIM1, HLCS, HMGXB4, HNRNPA1, HNRNPC, HNRNPCL1, HNRNPCL2, HNRNPCL3, HNRNPCL4, HNRNPL, HNRNPU, HSD17B11, HUWE1, IBTK, ICAM3, IER2,
IFI16, IL1A, IL2RA, ILDR1, ILF3, INCENP, INF2, INTS3, IRAG1, IRAG2, IRF2BP2, IRF2BPL, IRS1, IRS2, ITGB1BP1, ITPKB, ITPRID2, IWS1, JADE2, JAG1, JMJD6, KANK1, KAT5, KATNA1, KATNIP,
KAZN, KCNH2, KCNJ16, KCNK9, KCNMB4, KCNN2, KCTD15, KDM3B, KIF14, KIF1C, KIF23, KIF27, KIF2A, KIF2C, KIF7, KLF2, KLF4, KMT2A, KMT2D, KNOP1, KRAS, KRCC1, KSR2, LARP1, LARP1B,
LARP4B, LARP7, LATS1, LDB1, LIMCH1, LIN9, LIPE, LMO7, LRFN4, LRRFIP1, LRRFIP2, LSM11, LTBP1, LTF, LURAP1, LYAR, LYL1, LYSMD4, LYST, MACF1, MAP3K11, MAP3K2, MAP3K9, MAPKAP1, MARK1,
MARK4, MAST2, MAST4, MATR3, MBD4, MCM3, MCM9, MCOLN1, MCOLN2, MDH1, MDM2, MEPCE, METAP2, METTL3, MEX3D, MGA, MICAL3, MICALL1, MIDEAS, MIER1, MKI67, MLLT3, MLPH, MN1, MORC3,
MPIG6B, MPRIP, MSANTD4, MTF2, MVD, MYBBP1A, MYCBP2, MYO1E, MYO1F, MYO3A, MYO5A, MYO5B, MYO9B, NADK, NCAPD3, NCBP1, NCOA1, NCOA6, NCOR1, NEDD9, NELFA, NEO1, NFATC1, NFATC2, NFATC4,
NFIC, NFX1, NGEF, NHSL3, NIFK, NKD2, NOLC1, NOP2, NOP56, NOS3, NSD2, NSMCE4A, NUCKS1, NUFIP2, NUMA1, NUMB, NUMBL, OBSCN, ORAI1, ORC3, OSBP, OSBPL10, OSBPL5, OTUD4, P2RY2,
P3H3, PABIR1, PABIR2, PAG1, PAK3, PAK4, PAK6, PALLD, PAPOLG, PARP10, PBRM1, PCF11, PCLO, PCNX1, PDCD11, PDCD4, PDE3A, PDE3B, PDE8A, PDLIM4, PDLIM5, PEAK1, PELI1, PEX1, PFAS,
PFKFB2, PFKP, PHACTR4, PHC2, PHC3, PHF14, PHF2, PHF20, PHF3, PHF8, PHLDB1, PHLDB2, PIANP, PIK3R4, PIN1, PIP5K1B, PIP5K1C, PITPNC1, PITPNM1, PKD2, PKP1, PKP3, PLCB3, PLEKHA5, PLEKHA6,
PLPP7, PLXDC2, PLXNB1, PNPO, POLR3C, POM121, POM121C, POU5F1, PPDPF, PPIP5K2, PPP1R10, PPP1R12A, PPP1R12C, PPP1R8, PPP2R5D, PRDM2, PREP, PREX1, PRICKLE1, PRICKLE3, PRKD1, PRKD2, PRKD3, PRKDC, PRM2,
PRPF38B, PRPF40A, PRR36, PRRC2A, PRRC2B, PRRT3, PSIP1, PTH1R, PTPN12, PXN, PYGO2, RAB11FIP1, RAB11FIP2, RAB11FIP3, RAB3IL1, RAB3IP, RAB40C, RACGAP1, RALA, RALGAPA2, RALGPS2, RAP1A, RAP1B, RAPGEF2, RARA,
RARG, RASAL2, RASAL3, RASGRF1, RASGRF2, RASGRP2, RASSF1, RBAK, RBM12B, RBM15B, RBM17, RBM28, RBM34, RBM6, RBM8A, RC3H2, RECQL4, REM2, RERE, RET, RFX5, RGCC, RGL2, RGS18, RGS3,
RHBDF2, RHOA, RIMS2, RIN2, RIPK1, RND3, RNF111, RNF157, RNF169, RNF180, RNF19A, RNF208, RNF217, RPL13, RPL34, RPS6, RPTOR, RRAD, RREB1, RSBN1, RSF1, RSRC1, RTN4, SACK1G, SAMD9,
SAMSN1, SAP30, SAP30L, SASH1, SASH3, SBNO1, SBSPON, SCAF1, SCAF11, SCAP, SCARF1, SCFD1, SCML4, SECISBP2L, SELENON, SELL, SENP3, SENP7, SEPTIN1, SERBP1, SETD1A, SETD2, SF1, SFPQ, SGO2,
SH2D3A, SH2D3C, SH3KBP1, SH3RF3, SHE, SHKBP1, SHROOM3, SIK2, SIN3A, SIPA1L1, SKP2, SLA2, SLBP, SLC18B1, SLC39A7, SLC4A2, SLC4A4, SLC6A15, SLC8B1, SLF2, SMARCA4, SMARCAD1, SMARCB1, SMARCC1, SMARCC2,
SMCHD1, SNIP1, SORBS2, SOX9, SP100, SPAST, SPECC1L, SPIN1, SPIRE2, SPN, SRBD1, SRRM1, SRRM2, SRSF1, SRSF10, SRSF12, SRSF2, SRSF3, SRSF6, SRSF9, STAR, STARD13, STARD8, STIM2, STK11,
STX5, STXBP5, STYXL2, SUN2, SUPT16H, SUPT6H, SYDE1, SYNE2, SYNE4, SYNRG, SYTL1, SYTL5, TACC2, TACSTD2, TAF15, TASOR, TATDN2, TBC1D2B, TBC1D30, TBC1D4, TCF20, TCOF1, TEP1, TERT, TESK2,
TGFB1I1, THEMIS2, THOC2, THOC5, THSD1, TIAM1, TJP2, TJP3, TNNI3, TNS2, TOP2A, TOP2B, TOPBP1, TOR4A, TP53BP1, TP53RK, TRA2A, TRA2B, TRAF7, TRHDE, TRIM17, TRIM3, TRIM32, TRPC6, TRPS1,
TTC39A, TTC39B, TTF1, TTN, TUSC2, TWIST1, UBA1, UBE2O, UBR5, UCKL1, UPF3A, UQCRC2, URB1, URI1, USP20, USP34, USP35, UTP20, UVSSA, VANGL1, VPS13C, VPS50, VTN, WDR13, WDR26,
WDR43, WDR81, WIPF2, WNK1, WNK4, WRNIP1, WWC2, WWC3, XPC, XPO1, YJU2B, YTHDC1, ZBTB44, ZC3H11A, ZC3H11B, ZC3H13, ZC3H18, ZC3HAV1, ZFC3H1, ZFP91, ZFR, ZHX3, ZMYM4, ZNF106, ZNF148,
ZNF212, ZNF219, ZNF225, ZNF267, ZNF281, ZNF337, ZNF397, ZNF444, ZNF507, ZNF518A, ZNF609, ZNF687, ZNF787, ZRANB2
